Therapeutic Target Database, patented-recorded target

Drugs by highest clinical status
Patented: Benzo(b)carbazol-11-one compound 2 (inhibitor)

Function: Phosphorylates PTK2/FAK1. Regulates both cell death/survival balance and positional information. Required for the molecular mechanisms orchestration during intestine organogenesis; involved in the development of enteric nervous system and renal organogenesis during embryonic life, and promotes the formation of Peyer's patch-like structures, a major component of the gut-associated lymphoid tissue. Modulates cell adhesion via its cleavage by caspase in sympathetic neurons and mediates cell migration in an integrin (e. g. ITGB1 and ITGB3)-dependent manner. Involved in the development of the neural crest. Active in the absence of ligand, triggering apoptosis through a mechanism that requires receptor intracellular caspase cleavage. Acts as a dependence receptor; in the presence of the ligand GDNF in somatotrophs (within pituitary), promotes survival and down regulates growth hormone (GH) production, but triggers apoptosis in absence of GDNF. Regulates nociceptor survival and size. Triggers the differentiation of rapidly adapting (RA) mechanoreceptors. Mediator of several diseases such as neuroendocrine cancers; these diseases are characterized by aberrant integrins-regulated cell migration. Mediates, through interaction with GDF15-receptor GFRAL, GDF15-induced cell-signaling in the brainstem which induces inhibition of food-intake. Activates MAPK- and AKT-signaling pathways. Isoform 1 in complex with GFRAL induces higher activation of MAPK-signaling pathway than isoform 2 in complex with GFRAL. Receptor tyrosine-protein kinase involved in numerous cellular mechanisms including cell proliferation, neuronal navigation, cell migration, and cell differentiation upon binding with glial cell derived neurotrophic factor family ligands.
EC number: EC 2.7.10.1
Class: Kinase
Synonyms: RET51 V804M mutant; Proto-oncogene tyrosine-protein kinase receptor Ret V804M mutant; Proto-oncogene c-Ret V804M mutant; PTC V804M mutant; Cadherin family member 12 V804M mutant; CDHR16 V804M mutant; CDHF12 V804M mutant
Gene: RET
Target: RET V804M mutant (RET V804M)
